Relations of Homo sapiens FOXS1 in MSigDB transcription factor motif sets, through Pathway Commons

FOXS1 has its expression controlled by REL; RELA; REPIN1.